PMC5445305 F7
Homo sapiens, Enrichr library PFOCR Pathways 2023

Study: PMC5445305
Set type: genes read from a pathway figure of a published paper
Resource: https://pfocr.wikipathways.org/

Genes (14):
- ENO3 (enolase 3)
- GAPDH (glyceraldehyde-3-phosphate dehydrogenase)
- GAPDH-PS15
- GIP (gastric inhibitory polypeptide)
- GPI (glucose-6-phosphate isomerase)
- INVS (inversin)
- LPA (lipoprotein(a))
- MAL (mal, T cell differentiation protein (MAL blood group))
- PC (pyruvate carboxylase)
- PCX
- PDC (phosducin)
- PGLS (6-phosphogluconolactonase)
- PIGQ (phosphatidylinositol glycan anchor biosynthesis class Q)
- RPE (ribulose-5-phosphate-3-epimerase)
